Organism: Mus musculus
Source: Rat Genome Database disease ontology annotations
Evidence codes: IEP expression pattern; IMP mutant phenotype

Genes annotated directly (2):
- Ripk3 (receptor-interacting serine-threonine kinase 3): ameliorates, IMP PMID:32265853
- Camk2n1 (calcium/calmodulin-dependent protein kinase II inhibitor 1): IEP PMID:17010311

Disease: Japanese encephalitis
A viral infectious disease that results in infection located in brain, has material basis in Japanese encephalitis virus (Orthoflavivirus japonicum), which is transmitted by Culex tritaeniorhynchus mosquito bite. The infection has symptom headache, has symptom high fever, has symptom neck stiffness, has symptom stupor, has symptom disorientation, has symptom coma, has symptom tremors, has symptom convulsions, and has symptom spastic paralysis.
Identifier: DOID:10844
Synonyms: Japanese B Encephalitis; Japanese B Viral Encephalitis
Parent terms: is a Flavivirus Infections; is a Arbovirus Encephalitis
